Set: positive regulation of locomotion
Species: Homo sapiens
Database: Harmonizome dataset GO Biological Process Annotations 2015
Description: Any process that activates or increases the frequency, rate or extent of locomotion of a cell or organism. (Gene Ontology, GO_0040017)
Link: http://amigo.geneontology.org/amigo/term/GO:0040017
Set type: biological process

Genes (335):
ZNF703, ANGPTL3, PF4, CMKLR1, C1QBP, CREB3, F2R, ARHGEF7, EGFR, CCL26, WNT7A, RACK1, CXCL16, SLIT2, ADAM8, MYADM, RAC2, CCL24, CCL20, TNF, LEF1, WASHC1, TNFRSF14, CXCL3, SEMA3A,
MYOC, BMPR2, NTRK3, FGF7, IFNG, EPHA1, CXCL6, PDCD6, THBS4, CXCL11, UTS2, BDKRB1, PTK2B, STX3, KDR, FGR, LAMB1, FADD, APC, CCL19, HSPB1, PRKD2, PLET1, CORO1A, IL4,
PLA2G7, RPS6KB1, POPDC1, MAP2K1, SOX9, FER, CCR2, ADAM17, RETN, AKT2, TMPRSS2, ITGB1BP1, SUN2, TEK, P2RY6, GPER1, TNFAIP6, LGR6, PDGFB, ITGA2, S100A7, KIT, PDGFRB, CCR7, SASH1,
EDNRA, PAX6, ILK, SEMA5A, MCAM, CCL3, TMEM102, CAMK2D, PIK3R1, TCAF2, IL6, XCL1, ARHGEF39, VEGFC, ALOX12, THBS1, AMOTL1, GRB7, TAC1, AKT1, TNFSF14, CALR, CCR1, ANGPT1, NRP1,
RAPGEF2, SRC, RET, FGF2, TRIP6, GAS6, ACVR1B, PYCARD, GCNT2, C3AR1, CCL7, TGFBR2, SMURF2, CXCL12, BAG4, ONECUT2, CXCL9, PRKCE, S100A14, F10, IL6R, HBEGF, PPBP, ADGRA2, PRKCA,
CCL21, CXCL1, BMP4, LBP, F3, TWIST1, SERPINE1, ELP6, IRS2, RAB11A, SPARC, ITGA5, INS, PTK2, DAPK3, RAB5A, TRIM38, ITGA3, RREB1, AQP1, SCARB1, DDR2, CGA, ITGAV, ELP3,
ANXA3, F2RL1, ELP1, SYNE2, ICAM1, MYO1C, CXCL2, PF4V1, STX4, TGFB1, IL16, VIL1, HDAC6, ITGB1, MADCAM1, BCAR1, FAM110C, MIEN1, HAS2, CXCL5, CRIPTO, FGF16, IGF1, HDAC9, TRIM21,
LGALS3, PDGFA, AGT, MAP2K2, NUMB, EDN1, SEMA4D, MET, DIAPH1, PDCD10, CD74, CXCL8, MYLK, ONECUT1, GLIPR2, CDH13, RRAS2, PDE4D, SERPINB3, CAMK1D, PFN1, CCBE1, LYN, NSMF, FLT4,
TIRAP, FLT1, PROX1, TRIM11, F7, CEMIP, ETS1, RARRES2, PPM1F, BMP2, SMAD3, ADORA3, COL18A1, FGF1, GPLD1, DAB2, NCKAP1L, ITGB3, AAMP, NOTCH1, NOX4, LPAR1, SELE, CIB1, ARTN,
TLR2, FOXC2, JAK2, ROR2, CBLL1, CCN1, HSPA5, FOXF1, COL1A1, SCG2, SPHK1, TGFB2, TACR1, SRPX2, PODXL, ELP5, CCL11, MMP9, PHPT1, CCR4, ATP8A1, WNT5A, WNT5B, ITGA2B, CXCL10,
EDN3, HRAS, RAB25, PLCG1, PRKD1, GATA3, RHOD, PLVAP, DRD1, CARMIL1, PTGS2, CXCL13, SRGAP2C, CSF1R, INSL3, ZP3, IGF1R, IL23A, LRRC15, FGF18, CAPN7, VTN, NRP2, AZU1, PGAM4,
ADAM10, SELP, AGER, TFAP2A, MYO1F, CTSH, CEP43, MEGF8, RNASE10, HIF1A, PDGFRA, ANGPT4, CCL2, CSF1, BCAS3, HDAC7, PTPRC, EPB41L5, RAC1, AIF1, BCL2, DSCAM, DMTN, VEGFA, MIA3,
INSR, VEGFD, WNT11, NTF3, ADRA2A, FGF10, MAPK14, SPAG9, ZNF580, MMP14, PDPN, DAB2IP, CXCR2, MAPK1, C5, FOXP1, ADAM9, ZNF268, HYAL1, S1PR1, HGF, CCL5, RELN, SNAI2, EDN2,
SNAI1, ARHGAP5, CFAP20, PTPRJ, IRS1, PTP4A1, FSHB, SEMA6D, PIK3CD, TRIM32
